cranioectodermal dysplasia
Mus musculus, Alliance of Genome Resources disease annotations

A syndrome that is characterized by characterized by sagittal craniosynostosis and facial, ectodermal, and skeletal anomalies.

Identifier: DOID:0050577
Synonyms: Levin syndrome; Sensenbrenner syndrome
Parent terms: is a autosomal recessive disease; is a ectodermal dysplasia; is a craniosynostosis
Child terms with annotated genes: cranioectodermal dysplasia 1 (1); cranioectodermal dysplasia 2 (1); cranioectodermal dysplasia 3 (1); cranioectodermal dysplasia 4 (1)
Evidence codes: IEA electronic annotation

Associated genes (2):
- Ift140 (intraflagellar transport 140): implicated via orthology, IEA based on IFT140 (Hsa)
- Cilk1 (ciliogenesis associated kinase 1): implicated via orthology, IEA based on CILK1 (Hsa)

Further genes annotated to more specific terms (4):
Ift122, Ift43, Wdr19, Wdr35
